phenomenon
Homo sapiens, Harmonizome dataset GeneRIF Biological Term Annotations

Set type: biological term
Association: gene-biological term associations from literature-supported statements describing functions of genes
Measurement: association by literature curation

Genes (145):
- ABCB5 (ATP binding cassette subfamily B member 5)
- ABCG2 (ATP binding cassette subfamily G member 2 (JR blood group))
- ABL1 (ABL proto-oncogene 1, non-receptor tyrosine kinase)
- ACE (angiotensin I converting enzyme)
- ADAMTS13 (ADAM metallopeptidase with thrombospondin type 1 motif 13)
- ADAR (adenosine deaminase RNA specific)
- ADRA2C (adrenoceptor alpha 2C)
- APOH (apolipoprotein H)
- AQP8 (aquaporin 8)
- ATP2A2 (ATPase sarcoplasmic/endoplasmic reticulum Ca2+ transporting 2)
- ATP2B1 (ATPase plasma membrane Ca2+ transporting 1)
- AURKA (aurora kinase A)
- AURKB (aurora kinase B)
- BACE1 (beta-secretase 1)
- BCL2L11 (BCL2 like 11)
- CCL17 (C-C motif chemokine ligand 17)
- CD3E (CD3 epsilon subunit of T-cell receptor complex)
- CD44 (CD44 molecule (IN blood group))
- CD55 (CD55 molecule (Cromer blood group))
- CD59 (CD59 molecule (CD59 blood group))
- CD8A (CD8 subunit alpha)
- CDH5 (cadherin 5)
- CDK4 (cyclin dependent kinase 4)
- CDKN1A (cyclin dependent kinase inhibitor 1A)
- CDKN2A (cyclin dependent kinase inhibitor 2A)
- CEACAM5 (CEA cell adhesion molecule 5)
- CHFR (checkpoint with forkhead and ring finger domains)
- CPB2 (carboxypeptidase B2)
- CR1 (complement C3b/C4b receptor 1 (Knops blood group))
- CRP (C-reactive protein)
- CSF1R (colony stimulating factor 1 receptor)
- CSNK2A1 (casein kinase 2 alpha 1)
- CTNNB1 (catenin beta 1)
- CXCL8 (C-X-C motif chemokine ligand 8)
- CXCR4 (C-X-C motif chemokine receptor 4)
- CYP2C19 (cytochrome P450 family 2 subfamily C member 19)
- EBAG9 (estrogen receptor binding site associated antigen 9)
- EGFR (epidermal growth factor receptor)
- ELANE (elastase, neutrophil expressed)
- ERBB2 (erb-b2 receptor tyrosine kinase 2)
- ERCC1 (ERCC excision repair 1, endonuclease non-catalytic subunit)
- ESR2 (estrogen receptor 2)
- F2 (coagulation factor II, thrombin)
- F5 (coagulation factor V)
- F8 (coagulation factor VIII)
- FAM107B (family with sequence similarity 107 member B)
- FBN1 (fibrillin 1)
- FLT3 (fms related receptor tyrosine kinase 3)
- GDF15 (growth differentiation factor 15)
- GHRL (ghrelin and obestatin prepropeptide)
- GP6 (glycoprotein VI platelet)
- GUCY2C (guanylate cyclase 2C)
- HAVCR2 (hepatitis A virus cellular receptor 2)
- HIF1A (hypoxia inducible factor 1 subunit alpha)
- HLA-B (major histocompatibility complex, class I, B)
- HLA-DMB (major histocompatibility complex, class II, DM beta)
- HLA-DQB1 (major histocompatibility complex, class II, DQ beta 1)
- HMBS (hydroxymethylbilane synthase)
- HOXA11 (homeobox A11)
- HTRA1 (HtrA serine peptidase 1)
- IDH1 (isocitrate dehydrogenase (NADP(+)) 1)
- IFNB1 (interferon beta 1)
- IFNG (interferon gamma)
- IGF2 (insulin like growth factor 2)
- IL10 (interleukin 10)
- IL12A (interleukin 12A)
- IL13 (interleukin 13)
- IL1B (interleukin 1 beta)
- IL23A (interleukin 23 subunit alpha)
- IL6 (interleukin 6)
- IRS1 (insulin receptor substrate 1)
- ITGB1 (integrin subunit beta 1)
- ITPR1 (inositol 1,4,5-trisphosphate receptor type 1)
- JUNB (JunB proto-oncogene, AP-1 transcription factor subunit)
- KRT7 (keratin 7)
- LCE3B (late cornified envelope 3B)
- LCE3C (late cornified envelope 3C)
- LEPR (leptin receptor)
- LIFR (LIF receptor subunit alpha)
- LOX (lysyl oxidase)
- MAP2 (microtubule associated protein 2)
- MAPK1 (mitogen-activated protein kinase 1)
- MAPK14 (mitogen-activated protein kinase 14)
- MAPK3 (mitogen-activated protein kinase 3)
- MBL2 (mannose binding lectin 2)
- MCAM (melanoma cell adhesion molecule)
- MDM2 (MDM2 proto-oncogene)
- MICA (MHC class I polypeptide-related sequence A)
- MIR21 (microRNA 21)
- MLH1 (mutL homolog 1)
- MPO (myeloperoxidase)
- MSH2 (mutS homolog 2)
- MT-ND1 (mitochondrially encoded NADH dehydrogenase 1)
- MTHFR (methylenetetrahydrofolate reductase)
- MTOR (mechanistic target of rapamycin kinase)
- NLRP3 (NLR family pyrin domain containing 3)
- NOS3 (nitric oxide synthase 3)
- NPPB (natriuretic peptide B)
- NRIP1 (nuclear receptor interacting protein 1)
- OCLN (occludin)
- PAEP (progestagen associated endometrial protein)
- PAPPA (pappalysin 1)
- PIN1 (peptidylprolyl cis/trans isomerase, NIMA-interacting 1)
- PMS2 (PMS1 homolog 2, mismatch repair system component)
- POU3F2 (POU class 3 homeobox 2)
- POU5F1 (POU class 5 homeobox 1)
- PPARG (peroxisome proliferator activated receptor gamma)
- PRNP (prion protein (Kanno blood group))
- PROM1 (prominin 1)
- PRPH (peripherin)
- PTGS2 (prostaglandin-endoperoxide synthase 2)
- PTPRC (protein tyrosine phosphatase receptor type C)
- RETN (resistin)
- RHOA (ras homolog family member A)
- SAMHD1 (SAM and HD domain containing deoxynucleoside triphosphate triphosphohydrolase 1)
- SARM1 (sterile alpha and TIR motif containing 1)
- SCN4A (sodium voltage-gated channel alpha subunit 4)
- SELP (selectin P)
- SEPTIN9 (septin 9)
- SLC25A4 (solute carrier family 25 member 4)
- SLPI (secretory leukocyte peptidase inhibitor)
- SMPD1 (sphingomyelin phosphodiesterase 1)
- SNAI1 (snail family transcriptional repressor 1)
- SOCS1 (suppressor of cytokine signaling 1)
- SOD2 (superoxide dismutase 2)
- SRC (SRC proto-oncogene, non-receptor tyrosine kinase)
- TARDBP (TAR DNA binding protein)
- TGFB1 (transforming growth factor beta 1)
- TGFBR1 (transforming growth factor beta receptor 1)
- TGM2 (transglutaminase 2)
- TIMP1 (TIMP metallopeptidase inhibitor 1)
- TIMP2 (TIMP metallopeptidase inhibitor 2)
- TIMP3 (TIMP metallopeptidase inhibitor 3)
- TJP1 (tight junction protein 1)
- TKTL1 (transketolase like 1)
- TLN2 (talin 2)
- TLR2 (toll like receptor 2)
- TLR4 (toll like receptor 4)
- TNC (tenascin C)
- TNFSF13B (TNF superfamily member 13b)
- TOP1 (DNA topoisomerase I)
- TP53 (tumor protein p53)
- TTF1 (transcription termination factor 1)
- VWF (von Willebrand factor)
- WNT3A (Wnt family member 3A)
